Organism: Homo sapiens
Source: GTRD 20.06 (part 2 of 3)
Method: at least one ChIP-seq meta-cluster of the factor in the promoter, -1000 to +100 bp from the transcription start site

Bound genes, continued:
ENSG00000254553, ENSG00000254678, ENSG00000254762, ENSG00000254860, ENSG00000254879, ENSG00000254929, ENSG00000255054, ENSG00000255073, ENSG00000255121, ENSG00000255136, ENSG00000255145, ENSG00000255234, ENSG00000255254, ENSG00000255292, ENSG00000255330, ENSG00000255439, ENSG00000255507, ENSG00000255552, ENSG00000255641, ENSG00000255730, ENSG00000255819, ENSG00000255966, ENSG00000256028, ENSG00000256155, ENSG00000256594,
ENSG00000256825, ENSG00000256843, ENSG00000256861, ENSG00000257129, ENSG00000257135, ENSG00000257155, ENSG00000257390, ENSG00000257433, ENSG00000257488, ENSG00000257767, ENSG00000257818, ENSG00000257830, ENSG00000257847, ENSG00000257921, ENSG00000258017, ENSG00000258072, ENSG00000258086, ENSG00000258104, ENSG00000258380, ENSG00000258457, ENSG00000258620, ENSG00000258677, ENSG00000258691, ENSG00000258704, ENSG00000258728,
ENSG00000258790, ENSG00000258881, ENSG00000258957, ENSG00000259088, ENSG00000259115, ENSG00000259132, ENSG00000259251, ENSG00000259348, ENSG00000259389, ENSG00000259441, ENSG00000259467, ENSG00000259532, ENSG00000259577, ENSG00000259641, ENSG00000259712, ENSG00000259784, ENSG00000259863, ENSG00000259943, ENSG00000259984, ENSG00000260007, ENSG00000260018, ENSG00000260101, ENSG00000260123, ENSG00000260170, ENSG00000260219,
ENSG00000260274, ENSG00000260282, ENSG00000260430, ENSG00000260469, ENSG00000260475, ENSG00000260526, ENSG00000260899, ENSG00000261067, ENSG00000261220, ENSG00000261303, ENSG00000261348, ENSG00000261423, ENSG00000261431, ENSG00000261514, ENSG00000261553, ENSG00000261575, ENSG00000261595, ENSG00000261832, ENSG00000262001, ENSG00000262481, ENSG00000262560, ENSG00000262587, ENSG00000262879, ENSG00000263749, ENSG00000263884,
ENSG00000263917, ENSG00000264187, ENSG00000264488, ENSG00000264538, ENSG00000264834, ENSG00000264914, ENSG00000264920, ENSG00000265460, ENSG00000265888, ENSG00000266013, ENSG00000266441, ENSG00000266575, ENSG00000266933, ENSG00000266969, ENSG00000267001, ENSG00000267002, ENSG00000267110, ENSG00000267144, ENSG00000267168, ENSG00000267173, ENSG00000267174, ENSG00000267179, ENSG00000267278, ENSG00000267314, ENSG00000267322,
ENSG00000267325, ENSG00000267340, ENSG00000267360, ENSG00000267375, ENSG00000267416, ENSG00000267422, ENSG00000267475, ENSG00000267506, ENSG00000267552, ENSG00000267750, ENSG00000267764, ENSG00000267986, ENSG00000268230, ENSG00000268510, ENSG00000268643, ENSG00000268744, ENSG00000268750, ENSG00000268790, ENSG00000268858, ENSG00000269352, ENSG00000269388, ENSG00000269403, ENSG00000269514, ENSG00000269516, ENSG00000269519,
ENSG00000269859, ENSG00000269961, ENSG00000270136, ENSG00000270177, ENSG00000270419, ENSG00000270761, ENSG00000270865, ENSG00000270876, ENSG00000270896, ENSG00000270982, ENSG00000271040, ENSG00000271119, ENSG00000271220, ENSG00000271474, ENSG00000271707, ENSG00000271857, ENSG00000271949, ENSG00000272081, ENSG00000272086, ENSG00000272162, ENSG00000272172, ENSG00000272192, ENSG00000272195, ENSG00000272277, ENSG00000272476,
ENSG00000272502, ENSG00000272525, ENSG00000272562, ENSG00000272645, ENSG00000272677, ENSG00000272679, ENSG00000272772, ENSG00000272822, ENSG00000272931, ENSG00000272994, ENSG00000273049, ENSG00000273129, ENSG00000273269, ENSG00000273299, ENSG00000273356, ENSG00000273432, ENSG00000273654, ENSG00000274265, ENSG00000274322, ENSG00000274430, ENSG00000274721, ENSG00000274775, ENSG00000274798, ENSG00000274934, ENSG00000275372,
ENSG00000275386, ENSG00000275406, ENSG00000275515, ENSG00000275645, ENSG00000275646, ENSG00000276089, ENSG00000276609, ENSG00000276784, ENSG00000277129, ENSG00000277496, ENSG00000277524, ENSG00000277577, ENSG00000277583, ENSG00000277602, ENSG00000277922, ENSG00000277968, ENSG00000278050, ENSG00000278144, ENSG00000278382, ENSG00000278572, ENSG00000278863, ENSG00000278941, ENSG00000278993, ENSG00000278998, ENSG00000279040,
ENSG00000279161, ENSG00000279212, ENSG00000279255, ENSG00000279259, ENSG00000279283, ENSG00000279306, ENSG00000279340, ENSG00000279362, ENSG00000279491, ENSG00000279504, ENSG00000279581, ENSG00000279613, ENSG00000279641, ENSG00000279673, ENSG00000279691, ENSG00000279799, ENSG00000279865, ENSG00000279907, ENSG00000279925, ENSG00000280122, ENSG00000280129, ENSG00000280186, ENSG00000280194, ENSG00000280198, ENSG00000280232,
ENSG00000280311, ENSG00000280320, ENSG00000280331, ENSG00000280351, ENSG00000280367, ENSG00000280426, ENSG00000280671, ENSG00000280893, ENSG00000280987, ENSG00000281039, ENSG00000281126, ENSG00000281348, ENSG00000281808, ENSG00000282827, ENSG00000282907, ENSG00000283138, ENSG00000283224, ENSG00000283253, ENSG00000283352, ENSG00000283623, ENTPD1-AS1, ENTPD6, ENTPD8, EOLA1, EOLA1-DT,
EOMES, EP400, EPB41, EPB41L2, EPB41L3, EPB41L4A, EPC1, EPC2, EPCAM, EPCIP-AS1, EPDR1, EPHA1, EPHA3, EPHA4, EPHA7, EPHB4, EPM2A-DT, EPN2, EPN3, EPOR, EPPK1, EPS15-AS1, EPS8L2, EPSTI1, ERBB3,
ERBB4, ERCC1, ERCC5, ERCC8, ERF, ERGIC1, ERI2, ERICH1, ERICH5, ERMN, ERMP1, ERO1B, ERP29, ESAM, ESCO1, ESF1, ESPN, ESR2, ESRP2, ESYT1, ESYT2, ETFA, ETFDH, ETHE1, ETNK1,
ETNK1-DT, ETV4, ETV5, ETV6, EVA1C, EVI2A, EVI5, EVL, EWSAT1, EXD2, EXD3, EXO1, EXOC1L, EXOC3L1, EXOC4, EXOC6, EXOC6B, EXOC7, EXOSC6, EXPH5, EXTL1, EXTL2, EXTL3, EXTL3-AS1, EYA1,
EYA3, EZR, F11R, F12, F2RL1, F2RL2, F3, F5, F8, FAAH, FAAH2, FAAP20, FAAP24, FABP3, FABP5P3, FABP5P5, FADS1, FAF1, FAHD2A, FAIM2, FAM110A, FAM111B, FAM114A2, FAM117A, FAM120AOS,
FAM120B, FAM133A, FAM13A, FAM13C, FAM151B-DT, FAM163B, FAM167A, FAM169BP, FAM171B, FAM174A, FAM174A-DT, FAM185A, FAM186A, FAM187A, FAM193B, FAM20A, FAM20C, FAM219A, FAM228B, FAM229B, FAM234A, FAM240C, FAM76A, FAM78B, FAM81A,
FAM89B, FAM8A1, FAN1, FANCB, FANCD2, FANCG, FANCM, FARP1, FAS, FASN, FASTKD5, FAT1, FAT3, FAXDC2, FBF1, FBLN1, FBLN5, FBN1, FBN1-DT, FBXL12, FBXL14, FBXL15, FBXL16, FBXL17, FBXL19,
FBXL4, FBXL7, FBXL8, FBXL9P, FBXO10, FBXO11, FBXO17, FBXO2, FBXO24, FBXO27, FBXO3, FBXO30, FBXO31, FBXO33, FBXO41, FBXO42, FBXO7, FBXO8, FBXW5, FBXW7, FBXW8, FBXW9, FCF1, FCGRT, FCHO1,
FCHO2, FDFT1, FDX2, FDXR, FEM1C, FER1L6-AS1, FERMT2, FEZF1-AS1, FFAR4, FGD4, FGD5-AS1, FGD6, FGF11, FGF12, FGF12-AS2, FGF13, FGF13-AS1, FGF20, FGF9, FGFR1, FGFRL1, FGGY, FHAD1, FHIP1A, FHIP1A-DT,
FHIP2B, FHL1, FHL1P1, FHL3, FIGN, FIGNL1, FIRRE, FJX1, FKBP1A, FKBP2, FKBP3, FKBPL, FLCN, FLT3, FLT4, FLVCR1, FMN2, FMO4, FNBP4, FOS, FOXA1, FOXB1, FOXF1, FOXN2, FOXO3,
FOXP1, FOXP2, FOXP4, FOXQ1, FRA10AC1, FRAS1, FRAT2, FREM2, FRG1HP, FRMD1, FRMD4A, FRMD4B, FRMD5, FRMD6, FRMPD1, FRY, FRYL, FSAF1, FSCN1, FSCN3, FSIP1, FSTL3, FSTL4, FTH1, FTO,
FTX, FUBP3, FUNDC2, FXR1, FXR2, FXYD2, FXYD6P3, FYN, FYTTD1, FZD1, FZD2, FZD3, FZD4-DT, G0S2, G2E3, G3BP1, G3BP2, GAB1, GAB2, GABARAP, GABARAPL1, GABRB3, GAD1, GADD45A, GAL3ST3,
GAL3ST4, GALK1, GALK2, GALNS, GALNT10, GALNT12, GALNT18, GALNT2, GALNT3, GALNT7-DT, GALNTL5, GALT, GAMT, GAN, GAPDH, GAPDHP22, GARNL3, GARS1, GAS1, GAS1RR, GAS2, GAS6, GAS6-DT, GAS7, GATA2,
GATA3, GATA6, GATA6-AS1, GATC, GBA1, GCAT, GCC1, GCC2, GCGR, GCHFR, GCKR, GCNT1, GCNT2, GCSH, GDAP1, GDAP2, GDF15, GDNF, GDPD5, GEMIN8, GET1, GET3, GET4, GFAP, GFER,
GFI1, GFM1, GFOD1, GFRA1, GFRA2, GFRA3, GGA3, GGACT, GGCX, GGNBP2, GGPS1, GGT1, GGT7, GHDC, GHR, GHRL, GID4, GIGYF1, GIHCG, GINM1, GIPC1, GIPR, GIT2, GJC1, GK,
GLA, GLB1L, GLI1, GLI3, GLIPR1L1, GLIS1, GLIS3, GLMP, GLRX2, GLRX3, GLRX5, GLS, GLS2, GLT8D2, GLUL, GLYATL1, GMCL1, GMDS, GMFB, GMNN, GNA12, GNA15-DT, GNAI1, GNAI2, GNAS,
GNAZ, GNB3, GNB5, GNG12-AS1, GNG3, GNG5B, GNL1, GNMT, GNPNAT1, GOLGA2, GOLGA5, GOLGA7, GOLIM4, GOLPH3, GOLPH3L, GON4L, GON7, GOPC, GORASP1, GPA33, GPAM, GPAT4, GPATCH11, GPBP1, GPBP1L1,
GPC5, GPC5-AS1, GPD1L, GPER1, GPHRA, GPI, GPR108, GPR12, GPR137, GPR137B, GPR146, GPR149, GPR162, GPR173, GPR176, GPR176-DT, GPR180, GPR19, GPR39, GPRC5A, GPRC5B, GPRC5C, GPRIN3, GPSM1, GPSM3,
GPT2, GRAMD1B, GRAMD2A, GRAMD4, GRB2, GRB7, GREB1L, GREM2, GREP1, GRHL3, GRHPR, GRIA2, GRIN1, GRIP1, GRK1, GRK2, GRM2, GRSF1, GSE1, GSK3B, GSK3B-DT, GSN, GSTZ1, GTF2E1, GTF2E2,
GTF2H5, GTF2IP12, GTF2IP4, GTF3C2, GTF3C2-AS2, GTPBP1, GTPBP3, GTPBP8, GUK1, GULP1, GUSBP1, GUSBP2, GVQW3, GXYLT1, GYG1, H1-10, H1-9P, H2AZ2-DT, H2BC13, H2BC26, H3-3A, H3-3B, H3C9P, H3P3, H3P32,
H4C16, H4C4, HACL1, HAGHL, HAPLN1, HAPLN2, HARBI1, HAUS2, HAUS5, HAUS5-DT, HCFC1, HCFC1-AS1, HCFC2, HCG15, HCG25, HCG27, HCG9, HCP5, HDAC5, HDAC6, HDGF, HDLBP, HEATR1, HEATR3, HEBP1,
HEBP2, HECTD3, HECW2, HELQ, HEMK1, HERC4, HERC5, HERPUD1, HERPUD2, HERPUD2-AS1, HES1, HES4, HES6, HEXB, HEXIM2, HHAT, HHIP, HHIP-AS1, HIBADH, HIBCH, HIC1, HIF1A, HIF1A-AS3, HIGD2B, HINFP,
HIP1R, HIRA, HIRIP3, HJURP, HJV, HK3, HLA-DMA, HLA-DPB1, HLA-DQA1, HLA-DQB1, HLCS, HLCS-AS1, HLTF, HLX, HLX-AS1, HM13-AS1, HMBOX1, HMBS, HMCN2, HMG20A, HMG20B, HMGA2, HMGB1, HMGB3P22, HMGCR,
HMGCS1, HMGN1, HMGN2, HMGN3, HMGN5, HMOX2, HMSD, HNF4A-AS1, HNRNPA0, HNRNPA2B1, HNRNPD, HNRNPDL, HNRNPF, HNRNPH2, HNRNPH3, HNRNPL, HNRNPLL, HNRNPM, HNRNPU, HNRNPUL1, HOMEZ, HOOK2, HOTAIR, HOXA-AS3, HOXA13,
HOXA5, HOXA6, HOXA9, HOXB3, HOXB4, HOXB5, HOXB6, HOXB8, HOXC-AS2, HOXC10, HOXC11, HOXC4, HOXD11, HOXD8, HP1BP3, HPF1, HPS4, HPSE, HRCT1, HS3ST3A1, HS3ST5, HSBP1, HSCB, HSD11B1-AS1, HSD11B1L,
HSD11B2, HSD17B1-AS1, HSD17B11, HSD17B4, HSD3B7, HSF2BP, HSP90AB1, HSPA14, HSPA1B, HSPA4, HSPA4L, HSPA9, HSPB8, HSPBAP1, HSPD1, HSPE1, HSPE1-MOB4, HTATIP2, HTR3A, HTR5A, HTR7P1, HTT-AS, HUNK, HYAL3, HYPK,
IAH1, IARS1, IBTK, ICE1, ICE2, ICMT, ICMT-DT, ID1, ID2, ID2-AS1, ID4, IDH1, IER2, IER3, IFFO1, IFFO2, IFI27L1, IFI30, IFIT1, IFITM2, IFNAR1, IFT70B, IGF1R, IGF2BP3, IGFBP3,
IGFBP6, IGFL4, IGFLR1, IGHMBP2, IGHV3-72, IGLV1-47, IGLV11-55, IGLV6-57, IGSF11, IGSF3, IGSF9, IKBIP, IL10RB, IL11RA, IL12A-AS1, IL12B, IL17D, IL17RB, IL17RC, IL17RD, IL17REL, IL4, IL6, ILK, IMP3,
IMP4, IMPDH1, IMPDH2, INAVA, ING2, INHA, INHBE, INKA1, INKA2, INKA2-AS1, INO80E, INPP1, INPP4B, INPP5F, INPPL1, INSIG2, INSR, INSYN1, INTS11, INTS14, INTS6, INTS6-AS1, INTS6L, INTS6L-AS1, INTS9,
IPMK, IPO5, IQANK1, IQCB1, IQCH-AS1, IQCN, IQGAP2, IQSEC1, IQSEC2, IQUB, IRAG1-AS1, IRF2, IRF2-DT, IRF2BP2, IRF2BPL, IRF3, IRF5, IRF8, IRF9, IRGQ, IRS2, IRX5, IRX6, ISCA1, ISG15,
ISG20, ISLR2, ISM1, ISOC1, ISYNA1, ITCH, ITGA2, ITGA3, ITGA4, ITGA5, ITGA6, ITGA7, ITGA8, ITGB1, ITGB2, ITGB3BP, ITIH4, ITPK1, ITPR1, ITPR1-DT, ITPRIP, ITSN1, IZUMO4, JADE3, JAKMIP1-DT,
JAKMIP2, JAM3, JARID2, JKAMP, JMJD1C, JMJD6, JPT1, JPT2, JPX, KALRN, KANK2, KANK3, KANK4, KANSL1, KANSL3, KAT2B, KAT6B, KAT7, KATNAL1, KATNB1, KAZALD1, KAZALD1-DT, KBTBD11-AS1, KBTBD3, KCNA6-AS1,
KCNAB2, KCNB1, KCNC1, KCNC3, KCNF1, KCNH2, KCNH3, KCNH5, KCNIP2-AS1, KCNJ11, KCNJ2, KCNJ2-AS1, KCNJ5-AS1, KCNJ8, KCNK1, KCNK13, KCNK6, KCNMA1, KCNMB4, KCNN2, KCNS3, KCTD12, KCTD15, KCTD2, KCTD9,
KDM1A, KDM2A, KDM2B, KDM3B, KDM4A, KDM4B, KDM4C, KDM6B, KDM7A, KDM7A-DT, KDM8, KEAP1, KHDC4, KHK, KHNYN, KHSRP, KIAA0319, KIAA0319L, KIAA0825, KIAA1217, KIAA1586, KIAA1671, KIAA2013, KICS2, KIF14,
KIF18A, KIF20A, KIF20B, KIF25, KIF2A, KIF3B, KIF3C, KIF5B, KIF7, KIF9, KIFAP3, KIFC2, KILH, KIRREL2, KITLG, KIZ, KLC1, KLF13, KLF15, KLF2-DT, KLF4, KLF5, KLF9, KLHDC2, KLHDC3,
KLHDC8A, KLHDC8B, KLHDC9, KLHL11, KLHL12, KLHL2, KLHL22, KLHL24, KLHL25P1, KLHL27, KLHL41, KLHL42, KLK10, KLRC2, KLRK1, KLRK1-AS1, KMT2A, KMT2C, KMT2E, KMT5A, KMT5C, KPNA6, KPNB1, KRABD2, KREMEN2,
KRI1, KRIT1, KRT17, KRT18P12, KRT36, KRT8, KRTAP10-6, KRTAP9-1, KRTCAP2, KSR1, KSR2, KXD1, KYAT1, L1CAM, L1CAM-AS1, L3HYPDH, L3MBTL1, L3MBTL3, LACTB, LACTB2-AS1, LAMA3, LAMC1, LAMC2, LAMTOR2, LAMTOR5,
LAMTOR5-AS1, LANCL2, LAPTM4B, LARGE2, LARP4, LARP7, LASP1, LBHD1, LBX1, LCMT1, LCMT1-AS1, LCN15, LCORL, LCP1, LDAH, LDB3, LDHB, LDLR, LDLRAP1, LEF1-AS1, LEFTY1, LEMD1-AS1, LEMD3, LENG8, LETM1,
LGALS1, LGALS3BP, LGALS8, LGALS8-AS1, LGI3, LGI4, LGMN, LHFPL3, LHX4, LHX6, LIFR, LIFR-AS1, LIG1, LIG4, LIMA1, LIMCH1, LIMK2, LIMS2, LIN52, LIN54, LIN7B, LIN9, LINC-PINT, LINC00173, LINC00229,
LINC00240, LINC00242, LINC00339, LINC00355, LINC00473, LINC00602, LINC00629, LINC00662, LINC00680, LINC00690, LINC00869, LINC00870, LINC00881, LINC00933, LINC00957, LINC01010, LINC01089, LINC01091, LINC01116, LINC01132, LINC01145, LINC01227, LINC01235, LINC01260, LINC01271,
LINC01275, LINC01322, LINC01353, LINC01356, LINC01409, LINC01411, LINC01431, LINC01455, LINC01460, LINC01497, LINC01503, LINC01535, LINC01547, LINC01549, LINC01558, LINC01562, LINC01567, LINC01638, LINC01730, LINC01738, LINC01767, LINC01775, LINC01780, LINC01844, LINC01902,
LINC01944, LINC01960, LINC01972, LINC01990, LINC02026, LINC02028, LINC02029, LINC02043, LINC02044, LINC02090, LINC02205, LINC02210, LINC02212, LINC02226, LINC02356, LINC02361, LINC02371, LINC02387, LINC02593, LINC02609, LINC02614, LINC02615, LINC02709, LINC02722, LINC02730,
LINC02777, LINC02817, LINC02846, LINC02870, LINC02893, LINC02901, LINC02980, LINC02985, LINC02987, LINC03017, LINC03057, LINC03143, LINC03146, LINC03235, LIPG, LIX1, LLGL2, LMCD1, LMF1, LMF2, LMNA, LMNTD1, LMO4, LMOD1, LMTK1,
LNC-LBCS, LNCATV, LNPEP, LNX2, LOC100128770, LOC100130612, LOC100419318, LOC100419928, LOC100420089, LOC100506235, LOC100506937, LOC100533631, LOC100652758, LOC100996660, LOC101927164, LOC101927511, LOC101927557, LOC101927608, LOC101927702, LOC101928053, LOC101928782, LOC101928924, LOC101928965, LOC101929408, LOC101929566,
LOC101929698, LOC101929718, LOC102467226, LOC102723413, LOC102723834, LOC105369728, LOC105369885, LOC105370024, LOC105370532, LOC105370792, LOC105370921, LOC105371899, LOC105372165, LOC105372295, LOC105372703, LOC105373888, LOC105376892, LOC105379327, LOC107984643, LOC107985020, LOC107985532, LOC112268270, LOC115308161, LOC124900192, LOC124900193,
LOC124900198, LOC124900256, LOC124900275, LOC124900380, LOC124900414, LOC124900561, LOC124901355, LOC124902629, LOC124902847, LOC124902860, LOC124903037, LOC124903372, LOC124903667, LOC124903931, LOC124904522, LOC124904542, LOC124904642, LOC124904695, LOC124904795, LOC124904890, LOC124905176, LOC124905258, LOC124906712, LOC124906892, LOC124907725,
LOC339685, LOC388282, LOC389602, LONP1, LONRF3, LPCAT4, LPIN1, LPIN2, LPXN, LRBA, LRCH1, LRFN2, LRFN4, LRMDA, LRP11, LRP12, LRP3, LRP6, LRP8, LRPPRC, LRR1, LRRC1, LRRC14, LRRC17, LRRC20,
LRRC28, LRRC34, LRRC37A11P, LRRC37A17P, LRRC37A5P, LRRC40, LRRC41, LRRC45, LRRC46, LRRC49, LRRC52, LRRC52-AS1, LRRC57, LRRC58, LRRC61, LRRC71, LRRC74B, LRRC8B, LRRC8C, LRRC8C-DT, LRRC8D, LSG1, LSM14A, LSM14B, LSM3,
LSM5, LSM7, LSR, LSS, LTAP1, LTBP1, LTBP3, LTBP4, LTK, LTO1, LUCAT1, LURAP1, LUZP1, LXN, LY6G6D, LY6K, LY6S-AS1, LYPD1, LYPD5, LYPD6, LYRM1, LYRM2, LYSMD3, LYSMD4, LZTR1,
LZTS2, M1AP, MACF1, MACIR, MAD1L1, MAD2L1, MAD2L2, MAEA, MAF, MAFA, MAFB, MAFK, MAGED2, MAGOH, MAGOH-DT, MALAT1, MAML3, MAMSTR, MAN1A2, MAN1B1, MAN1B1-DT, MAN1C1, MAN2A2, MAN2B2, MAN2C1,
MANBA, MANEA-DT, MAP1A, MAP1B, MAP1LC3B, MAP2K2, MAP2K4, MAP2K5-DT, MAP3K11, MAP3K12, MAP3K14, MAP3K2, MAP3K2-DT, MAP3K6, MAP3K7, MAP3K7CL, MAP3K8, MAP6, MAP7, MAP7-AS1, MAP7D1, MAPK10, MAPK14, MAPK1IP1L, MAPK4,
MAPK7, MAPK8, MAPK8IP3, MAPKAPK5, MAPKAPK5-AS1, MAPRE2, MAPT, MARCHF2, MARCHF3, MARCHF4, MARCHF6, MARCHF6-DT, MARCHF7, MARCHF8, MARCHF9, MARCKS, MARF1, MARK1, MARS1, MARVELD1, MARVELD3, MASP1, MAST2, MAST4, MATCAP2,
MATR3, MAX, MAZ, MBD1, MBD3, MBD3L1, MBD5, MBIP, MBL1P, MBLAC2, MBNL2, MBNL3, MBOAT1, MBP, MBTPS1, MBTPS2, MC1R, MCC, MCCC1, MCCC2, MCEMP1, MCF2, MCF2L, MCF2L2, MCF2L2P1,
MCIDAS, MCM3, MCM3AP-AS1, MCM4, MCM5, MCM8-AS1, MCM9, MCMBP, MCOLN1, MCPH1, MCRIP2, MCTP1, MCTP2, MCUB, MDC1, MDFIC, MDM2, MDM4, MDN1, MDS2, ME1, ME2, MEA1, MECR, MED14,
MED15, MED21, MED24, MED26, MED27, MED30, MED31, MED7, MED9, MEF2C, MEGF10, MEGF8, MEIS1, MEIS2, MEMO1, MEOX1, MESP1, MET, Metazoa_SRP, METTL1, METTL15, METTL21AP1, METTL23, METTL26, METTL4,
METTL5, MEX3B, MEX3C, MEX3D, MFAP3, MFAP4, MFGE8, MFN2, MFSD11, MFSD2A, MGAT1, MGAT4A, MGAT4B, MGAT5B, MGLL, MGRN1, MGST3, MIA3, MIB2, MICALL1, MICB, MICOS10, MICOS13, MID2, MIDN,
MIEF1, MIEF2, MIER1, MIER3, MIGA1, MIMS2, MINDY1, MINPP1, MIP, MIPEP, MIPEPP3, MIR103A2, MIR1273C, MIR1302-3, MIR146B, MIR153-1, MIR17HG, MIR181A2HG, MIR185, MIR191, MIR194-1, MIR196A2, MIR210, MIR210HG, MIR2113HG,
MIR22HG, MIR3065, MIR30A, MIR3158-2, MIR3181, MIR3190, MIR3193, MIR3196, MIR3199-2, MIR320A, MIR33B, MIR346, MIR3621, MIR3659, MIR3665, MIR3678, MIR375, MIR425, MIR4311, MIR4453HG, MIR4458HG, MIR4466, MIR4470, MIR4487, MIR4492,
MIR4500HG, MIR4513, MIR4515, MIR4519, MIR4638, MIR4645, MIR4648, MIR4654, MIR4665, MIR4669, MIR4672, MIR4674, MIR4710, MIR4715, MIR4716, MIR4727, MIR4733, MIR4736, MIR5091, MIR5588, MIR5695, MIR5696, MIR5700, MIR575, MIR6090,
MIR615, MIR616, MIR6165, MIR629, MIR645, MIR648, MIR657, MIR6821, MIR6832, MIR6892, MIR762, MIR762HG, MIR7974, MIR9-1HG, MIR99AHG, MIXL1, MKLN1, MKLN1-AS, MKRN1, MLLT3, MLPH, MLST8, MLYCD, MMAB, MMACHC,
MMADHC, MMD, MMP17, MMP2, MMP25, MMP9, MMRN2, MMUT, MN1, MNAT1, MNS1, MNT, MNX1, MOB3A, MOB4, MOCOS, MOGS, MORC4, MORF4L1, MORN1, MORN2, MORN5, MOSPD2, MOV10L1, MPC1L,
MPC2, MPG, MPO, MPP1, MPP2, MPP7, MPRIP, MPST, MPZL3, MRNIP, MRNIP-DT, MRO, MRPL16, MRPL17, MRPL18, MRPL20, MRPL20-AS1, MRPL21, MRPL27, MRPL28, MRPL33, MRPL34, MRPL38, MRPL39, MRPL4,
MRPL40, MRPL41, MRPL44, MRPL46, MRPL51, MRPL54, MRPL55, MRPL58, MRPS10, MRPS11, MRPS15, MRPS16, MRPS21, MRPS23, MRPS30, MRPS30-DT, MRPS9-AS2, MRRF, MRTFA, MS4A8, MSANTD1, MSC, MSC-AS1, MSH3, MSL1,
MSL2, MSN, MSX2, MT-ND5, MT-ND6, MT-TE, MT-TH, MT-TL2, MT-TS2, MT-TT, MTA3, MTARC1, MTCH1, MTCL3, MTCO3P12, MTF2, MTHFD1, MTHFD2L, MTHFR, MTMR12, MTMR2, MTMR4, MTMR7, MTR, MTRR,
MTSS1, MTSS2, MTUS1, MTUS1-DT, MUC12-AS1, MUTYH, MVK, MVP, MXD3, MYADM, MYBBP1A, MYCBPAP, MYD88, MYG1, MYH10, MYH9, MYL12-AS1, MYL12B, MYL6, MYLIP, MYLK, MYMX, MYNN, MYO18A, MYO19,
MYO1B, MYO1C, MYO5C, MYO9A, MYOM1, MYOM2, MYRF, MYRIP, MZB1, MZF1, N4BP2L1, NAA20, NAA25, NAA30, NAA38, NAA40, NAA60, NAA80, NAAA, NAALAD2, NAB1, NAB2, NABP1, NACC2, NADK,
NAGK, NAGLU, NALF2, NALT1, NANOS1, NAP1L3, NAPRT, NARF, NARF-AS2, NARS1, NAT10, NAT9, NAV1, NAV2, NAV2-AS4, NAXD-AS1, NAXE, NBDY, NBEA, NBEAL1, NBN, NBPF1, NBPF12, NBPF15, NBPF19,
NBPF25P, NBR1, NBR2, NCALD, NCAM1, NCAM1-AS2, NCAM2, NCAPD2, NCAPG2, NCBP1, NCBP2, NCBP2AS2, NCDN, NCEH1, NCK1, NCK1-DT, NCKAP5, NCKAP5L, NCOA1, NCOA7, NCOR2, NCSTN, NDE1, NDRG1, NDRG4,
NDST1, NDST4, NDUFA1, NDUFA11, NDUFA5, NDUFA7, NDUFA8, NDUFAB1, NDUFAF2, NDUFAF3, NDUFAF5, NDUFAF6, NDUFB4, NDUFB6, NDUFB7, NDUFS2, NDUFS7, NDUFV3, NEAT1, NECAB3, NECAP1, NEDD4L, NEFL, NEGR1, NEIL1,
NEIL2, NEK2, NEK2-DT, NEK7, NEK8, NELFA, NELFE, NEMP1, NENF, NEPRO-AS1, NEU1, NEURL1, NEURL2, NEUROD4, NEUROG2-AS1, NEUROG3, NEXN, NEXN-AS1, NF1, NFATC2, NFATC3, NFATC4, NFE2L1, NFE2L2, NFIA-AS1,
NFIB, NFIC, NFIL3, NFKB1, NFKB2, NFKBIA, NFKBIL1, NFX1, NFYC, NGEF, NGLY1, NHERF2, NHLRC2, NHLRC3, NHLRC4, NHSL1, NIBAN3, NID2, NIPAL1, NKAIN1, NKAIN2, NKAPD1, NKAPP1, NKRF, NKX2-2,
NLGN1, NLGN2, NLK, NLN, NLRC3, NLRC5, NLRP1, NMB, NME1, NME1-NME2, NME9, NMRAL1, NMT2, NNT, NOC4L, NOCT, NOD2, NOL10, NOL3, NOL4, NOL4L, NOL4L-DT, NOL8, NOL9, NOLC1,
NOMO1, NOMO3, NOP56, NOS3, NOSIP, NOTCH1, NOXA1, NOXO1, NPAS3, NPDC1, NPHS1, NPLOC4, NPM3, NPPA, NPPB, NPR3, NPTN, NR1H2, NR1H3, NR2C1, NR2F1, NR2F2, NR2F2-AS1, NR4A1, NR4A2,
NRAS, NRBP1, NRCAM, NRF1, NRG2, NRG3, NRG4, NRGN, NRIP1, NRM, NRN1, NRN1L, NRP1, NRP2, NRSN2-AS1, NRXN3, NSG2, NSMCE2, NSMF, NSRP1, NSUN3, NSUN6, NT5DC3, NTAN1, NTF3,
NTHL1, NTMT1, NTN3, NTNG2, NTRK1, NTRK2, NUAK1, NUB1, NUBP1, NUBPL, NUCB2, NUCKS1, NUDT13, NUDT15, NUDT17, NUDT18, NUDT19, NUDT21, NUDT4, NUDT5, NUDT6, NUDT9, NUMA1, NUMBL, NUP133

Factor: ZBTB42 (zinc finger and BTB domain containing 42)
